GO term: ATP hydrolysis activity
Species: Nakaseomyces glabratus CBS 138
Database: Gene Ontology annotations
Description: Catalysis of the reaction: ATP + H2O = ADP + H+ phosphate. ATP hydrolysis is used in some reactions as an energy source, for example to catalyze a reaction or drive transport against a concentration gradient.
Identifier: GO:0016887
Synonyms: adenosine 5'-triphosphatase activity; adenosine triphosphatase activity; adenosinetriphosphatase activity; ATP hydrolase activity; ATP phosphohydrolase activity
Parent terms: is a ribonucleoside triphosphate phosphatase activity; part of ATP-dependent activity
Aspect: molecular function
Evidence codes: IDA direct assay; IEA electronic annotation; ISO sequence orthology

Genes annotated directly (4):
- CAGL0M05423g: enables, IEA | contributes to, IEA
- CDR1 (pleiotropic drug resistance family ABC transporter): enables, IDA PMID:38158037; IEA
- PEX1 (AAA family ATPase peroxin 1): enables, ISO PMID:16978390
- PEX6 (AAA family ATPase peroxin 6): enables, ISO PMID:16978390; IEA

Genes annotated directly: enables, IEA (87):
ADP1, ATM1, AUS1, CAGL0A00517g, CAGL0A01133g, CAGL0A02750g, CAGL0A02992g, CAGL0A03498g, CAGL0B04345g, CAGL0D01738g, CAGL0D02838g, CAGL0D03674g, CAGL0D04268g, CAGL0D06292g, CAGL0E03355g, CAGL0E03982g, CAGL0E04114g, CAGL0E04642g, CAGL0E05874g, CAGL0E06490g, CAGL0F00451g, CAGL0F00539g, CAGL0F02079g, CAGL0F05643g, CAGL0F07887g,
CAGL0G04367g, CAGL0G05093g, CAGL0G06270g, CAGL0G06908g, CAGL0G08041g, CAGL0G08085g, CAGL0G08272g, CAGL0H01001g, CAGL0H01265g, CAGL0H04477g, CAGL0H05071g, CAGL0H05357g, CAGL0H09526g, CAGL0H09746g, CAGL0I03762g, CAGL0I04312g, CAGL0I04884g, CAGL0I05544g, CAGL0I07029g, CAGL0I07645g, CAGL0J01870g, CAGL0J02728g, CAGL0J04422g, CAGL0K03113g, CAGL0K03971g,
CAGL0K04983g, CAGL0K05093g, CAGL0K07986g, CAGL0K08294g, CAGL0K08910g, CAGL0K09438g, CAGL0K09526g, CAGL0K10472g, CAGL0K12474g, CAGL0L00715g, CAGL0L01243g, CAGL0L01419g, CAGL0L02673g, CAGL0L08272g, CAGL0L11198g, CAGL0L11814g, CAGL0L11946g, CAGL0M01980g, CAGL0M02189g, CAGL0M11308g, CCC2, CCT8, DMC1, ENA1, MDL1,
PDH1, PDR12, PMA1, PXA1, PXA2, ROA1, SNQ2, STE6, VIP1, YBT1, YCF1, YOR1

Genes annotated directly: contributes to, IEA (5):
CAGL0C03135g, CAGL0J06424g, CAGL0K02431g, CAGL0M01408g, CAGL0M09559g
